Organism: Homo sapiens
Source: Gene Ontology annotations
Aspect: biological process
Evidence codes: IBA biological aspect of ancestor; IDA direct assay; IEA electronic annotation; IMP mutant phenotype; ISS sequence or structural similarity; TAS traceable author statement

Genes annotated directly (15):
- DBI (diazepam binding inhibitor, acyl-CoA binding protein): involved in, IDA (part of protein-lipid complex; has output Palmitoylphosphatidylcholine) PMID:21079819
- LPCAT1 (lysophosphatidylcholine acyltransferase 1): involved in, IDA PMID:21498505; TAS
- LPCAT2 (lysophosphatidylcholine acyltransferase 2): involved in, IDA PMID:21498505; TAS
- LPCAT3 (lysophosphatidylcholine acyltransferase 3): involved in, IDA PMID:18195019; IDA PMID:18772128; IMP PMID:18782225; TAS; 2 more
- LPCAT4 (lysophosphatidylcholine acyltransferase 4): involved in, IDA PMID:18458083; IDA PMID:41740885; TAS; IEA
- MBOAT2 (membrane bound glycerophospholipid O-acyltransferase 2): involved in, IDA PMID:18772128; TAS; IBA; IEA
- MBOAT7 (membrane bound acylglycerophosphatidylinositol O-acyltransferase MBOAT7): involved in, IDA PMID:18772128
- NR1H2 (nuclear receptor subfamily 1 group H member 2): involved in, ISS
- NR1H3 (nuclear receptor subfamily 1 group H member 3): involved in, ISS; IEA
- PLA2G2F (phospholipase A2 group IIF): involved in, IDA PMID:11112443
- PLA2G4A (phospholipase A2 group IVA): involved in, IDA PMID:16617059
- PLA2G4B (phospholipase A2 group IVB): involved in, IDA PMID:10358058; IDA PMID:16617059
- PLA2G4C (phospholipase A2 group IVC): involved in, IDA PMID:19501189; TAS
- PLB1 (phospholipase B1): involved in, TAS
- TMEM86B (transmembrane protein 86B): involved in, TAS

GO term: phosphatidylcholine acyl-chain remodeling
Remodeling the acyl chains of phosphatidylcholine, through sequential deacylation and re-acylation reactions, to generate phosphatidylcholine containing different types of fatty acid acyl chains.
Identifier: GO:0036151
Synonyms: phosphatidylcholine acyl-chain remodelling
Parent terms: is a phosphatidylcholine metabolic process
